vitamin K deficiency bleeding
Danio rerio, Alliance of Genome Resources disease annotations

A nutritional deficiency disease that is characterized by easy bleeding due to an inability to form blood clots caused by vitamin K deficiency, occurs most commonly in newborns, and has material basis in deficiency of vitamin K secondary to liver prematurity, lack of vitamin K in a breastmilk diet, largely sterile gut, malabsorption, diarrhea, chronic illness, menorrhagia, chronic kidney disease, and some medications.

Identifier: DOID:11249
Synonyms: deficiency of vitamin K; hemorrhagic disease of newborn; newborn hemorrhagic disease; newborn hemorrhagic diseases; vitamin K deficiencies; vitamin K deficiency
Parent terms: is a hemorrhagic disease; is a Infant, Newborn, Diseases; is a Infant Nutrition Disorders; is a Avitaminosis
Evidence codes: IEA electronic annotation

Associated genes (3):
- bglap (bone gamma-carboxyglutamate protein): implicated via orthology, IEA based on BGLAP (Hsa)
- ggcx (gamma-glutamyl carboxylase): implicated via orthology, IEA based on GGCX (Hsa)
- bglapl (bone gamma-carboxyglutamate (gla) protein, like): implicated via orthology, IEA based on BGLAP (Hsa)
